molecular layer
Homo sapiens, Harmonizome dataset TISSUES Text-mining Tissue Protein Expression Evidence Scores

1. The outer layer of the cortex of the cerebellum and cerebrum consisting of a mass of unmyelinated fibers rich in synapses. 2. Either of the two plexiform layers of the retina. (BRENDA Tissue and Enzyme Source Ontology, BTO_0004906)

Set type: tissue
Association: protein-tissue associations from automated text-mining of biomedical literature
Measurement: association by text-mining

Genes (96):
BAZ2A GABBR2 CA4 DLGAP2 CALB1 S100A5 ITGA2 PVALB PPFIA3 BIN2 AP1G1 GAP43 SYP SHANK1 PPFIA1 THUMPD1 S100A13 SHANK2 CA13 GRIA1 ATP2B3 SYNPO CALB2 GJC2 RELN
EMG1 PSEN2 SLC30A3 SHANK3 PDYN SST SNAP91 ATG4C STIP1 CCK CNTN6 DSCAM GRM2 ATP6AP1 NPY SLC17A7 PPP1R9B F2 MARCHF7 C9orf72 RICTOR CACNA1A SYN1 FABP7 SEMA3F
ARC GALR1 BDNF CKMT1B CPEB1 CAPNS1 MNT OPRK1 PRIMA1 NEFL PAFAH1B1 NCAN DLG4 GAD2 PTPRZ1 SRPX2 CALM2 CALM1 CALM3 S100A6 RGMA ANXA7 NPS NTF3 LAMA2
SARS1 TP63 FBXO17 GRIK1 GJD2 P2RX2 GLB1 NEFM MAP2 MAP1B GRIA4 ITPR1 TAC1 ACHE SP6 FAAH CA3 NEFH NSF GNAQ SLC6A7
